GO term: regulation of blood vessel endothelial cell migration
Species: Bos taurus
Database: Gene Ontology annotations
Description: Any process that modulates the frequency, rate or extent of the migration of the endothelial cells of blood vessels.
Identifier: GO:0043535
Parent terms: is a regulation of endothelial cell migration
Regulates: regulates blood vessel endothelial cell migration
Child terms with annotated genes: positive regulation of blood vessel endothelial cell migration (36); negative regulation of blood vessel endothelial cell migration (19); regulation of cell migration involved in sprouting angiogenesis (24)
Aspect: biological process
Evidence codes: IBA biological aspect of ancestor; IEA electronic annotation; IMP mutant phenotype

Genes annotated directly (3):
- SH3BP1 (SH3 domain binding protein 1): involved in, IEA
- EFNA1 (ephrin A1): involved in, IEA
- PRCP (prolylcarboxypeptidase): acts upstream of or within, IMP PMID:23744584 | involved in, IBA

Further genes annotated to more specific terms (51):
- VASH1 (vasohibin 1)
- HDAC5 (histone deacetylase 5)
- MMRN2 (multimerin 2)
- ATP5F1A (ATP synthase F1 subunit alpha)
- ACVRL1 (activin A receptor like type 1)
- PRKD2 (protein kinase D2)
- PDPK1 (3-phosphoinositide dependent protein kinase 1)
- P2RX4 (purinergic receptor P2X 4)
- TGFBR3 (transforming growth factor beta receptor 3)
- KDR (kinase insert domain receptor)
- PIK3C2A (phosphatidylinositol-4-phosphate 3-kinase catalytic subunit type 2 alpha)
- ANXA1 (annexin A1)
- KLF4 (KLF transcription factor 4)
- NOTCH1 (notch receptor 1)
- PLCG1 (phospholipase C gamma 1)
- AKT1 (AKT serine/threonine kinase 1)
- ANGPT1 (angiopoietin 1)
- ADAM17 (ADAM metallopeptidase domain 17)
- PRKD1 (protein kinase D1)
- HDAC9 (histone deacetylase 9)
- AKT2 (AKT serine/threonine kinase 2)
- CD40 (CD40 molecule)
- FGF18 (fibroblast growth factor 18)
- SRPX2 (sushi repeat containing protein X-linked 2)
- SP1 (Sp1 transcription factor)
- HDAC7 (histone deacetylase 7)
- SPRED1 (sprouty related EVH1 domain containing 1)
- ITGB1BP1 (integrin subunit beta 1 binding protein 1)
- HMOX1 (heme oxygenase 1)
- JUP (junction plakoglobin)
- SIRT1 (sirtuin 1)
- FOXC2 (forkhead box C2)
- FGFBP1 (fibroblast growth factor binding protein 1)
- ETS1 (ETS proto-oncogene 1, transcription factor)
- APOE (apolipoprotein E)
- GADD45A (growth arrest and DNA damage inducible alpha)
- CIB1 (calcium and integrin binding 1)
- GREM1 (gremlin 1, DAN family BMP antagonist)
- HIF1A (hypoxia inducible factor 1 subunit alpha)
- HSPB1 (heat shock protein family B (small) member 1)
- TGFB1 (transforming growth factor beta 1)
- CSNK2B (casein kinase 2 beta)
- RHOJ (ras homolog family member J)
- HRG (histidine rich glycoprotein)
- FGF2 (fibroblast growth factor 2)
- THBS1 (thrombospondin 1)
- TBXA2R (thromboxane A2 receptor)
- GATA2 (GATA binding protein 2)
- ATP2B4 (ATPase plasma membrane Ca2+ transporting 4)
- ABL1 (ABL proto-oncogene 1, non-receptor tyrosine kinase)
- ANGPT4 (angiopoietin 4)
